Gene list: response to copper ion (GO:0046688)
Species: Danio rerio
Database: FishEnrichr library GO Biological Process 2018
Set type: genes annotated to a Gene Ontology biological process

Genes (12):
- atp6v0d1 (ATPase H+ transporting V0 subunit d1)
- atp7a (ATPase copper transporting alpha)
- cat (catalase)
- cox17 (cytochrome c oxidase copper chaperone COX17)
- entpd1 (ectonucleoside triphosphate diphosphohydrolase 1)
- entpd2a
- entpd2b (ectonucleoside triphosphate diphosphohydrolase 2b)
- mt2 (metallothionein 2)
- nt5e (5'-nucleotidase, ecto (CD73))
- slc11a2 (solute carrier family 11 member 2)
- slc31a1 (solute carrier family 31 member 1)
- slc40a1 (solute carrier family 40 member 1)
